Organism: Homo sapiens
Source: Alliance of Genome Resources disease annotations
Evidence codes: IAGP association of genotype and phenotype

Associated genes (1):
- ACAT1 (acetyl-CoA acetyltransferase 1): implicated, IAGP

Disease: beta-ketothiolase deficiency
An amino acid metabolic disorder characterized by inability to process isoleucine and ketones, has symptom recurrent ketoacidotic attacks in infancy marked by vomiting, lethargy, dehydration, and seizures, and has material basis in mutation in the ACAT1 gene of chromosome 11q22.3 responsible for producing the ACAT1 enzyme in mitochondria, which processes isoleucine and ketones.
Identifier: DOID:14723
Synonyms: 2-alpha-methyl-3-hydroxybutyricacidemia; 2-methyl-3-hydroxybutyric acidemia; 2-methyl-3-hydroxybutyricacidemia; 3-alpha-ketothiolase deficiency; 3-Alpha-Ktd Deficiency; 3-Alpha-Oxothiolase Deficiency
Parent terms: is a autosomal recessive disease; is a amino acid metabolic disorder
